GOBP_POSITIVE_REGULATION_OF_MRNA_PROCESSING
Mus musculus, MSigDB 2026.2.Mm, GO biological process

positive regulation of mRNA processing

Exact source: GO:0050685

Members (36):
Adarb1, Ccnb1, Cdc73, Celf3, Celf4, Clns1a, Dazap1, Dhx36, Eif1, Eif4a3, Exosc10, Hmx2, Hspa8, Lmntd2, Ncbp1, Ncbp2, Nup98, Obi1, Prdx6, Prdx6b, Prmt5, Prpf19, Rbmxl1, Rps6kb1, Slc39a5,
Slirp, Snrnp70, Snw1, Thrap3, Tra2a, Tra2b, Upf1, Upf3a, Upf3b, Wdr77, Zfp64
